# MP_INCREASED_HEMATOCRIT

Organism: Mus musculus
Source: MSigDB 2026.2.Mm, Mammalian Phenotype Ontology

greater than average percentage of a volume of a blood sample occupied by red blood cells

Members (126):
- 1700008O03Rik (RIKEN cDNA 1700008O03 gene)
- Abca6 (ATP-binding cassette, sub-family A member 6)
- Abca8a (ATP-binding cassette, sub-family A member 8a)
- Ablim3 (actin binding LIM protein family, member 3)
- Adamts18 (ADAM metallopeptidase with thrombospondin type 1 motif 18)
- Adcy3 (adenylate cyclase 3)
- Afdn (afadin, adherens junction formation factor)
- Akap10 (A kinase anchor protein 10)
- Angel1 (angel homolog 1)
- Ap4e1 (adaptor-related protein complex AP-4, epsilon 1)
- Ap4m1 (adaptor-related protein complex AP-4, mu 1)
- Appl1 (adaptor protein, phosphotyrosine interaction, PH domain and leucine zipper containing 1)
- Appl2 (adaptor protein, phosphotyrosine interaction, PH domain and leucine zipper containing 2)
- Aqp2 (aquaporin 2)
- Arhgef1 (Rho guanine nucleotide exchange factor 1)
- Asb10 (ankyrin repeat and SOCS box-containing 10)
- Atp13a3 (ATPase type 13A3)
- Atp6v0b (ATPase, H+ transporting, lysosomal V0 subunit B)
- Avpr2 (arginine vasopressin receptor 2)
- Bbs5 (Bardet-Biedl syndrome 5)
- Bcl2l12 (BCL2 like 12)
- Bpgm (2,3-bisphosphoglycerate mutase)
- Bsnd (barttin CLCNK type accessory beta subunit)
- C1ql4 (complement component 1, q subcomponent-like 4)
- Casr (calcium-sensing receptor)
- Ccdc66 (coiled-coil domain containing 66)
- Cdc20b (cell division cycle 20B)
- Cfb (complement factor B)
- Chlsn (cholesin)
- Chn1 (chimerin 1)
- Cldn7 (claudin 7)
- Clec10a (C-type lectin domain family 10, member A)
- Clpp (caseinolytic mitochondrial matrix peptidase proteolytic subunit)
- Clstn1 (calsyntenin 1)
- Cog2 (component of oligomeric golgi complex 2)
- Cpe (carboxypeptidase E)
- Csf3 (colony stimulating factor 3 (granulocyte))
- Ctss (cathepsin S)
- Cyb561 (cytochrome b-561)
- Dcdc2b (doublecortin domain containing 2b)
- Dctn5 (dynactin 5)
- Dkk3 (dickkopf WNT signaling pathway inhibitor 3)
- Dock10 (dedicator of cytokinesis 10)
- Edn2 (endothelin 2)
- Egln1 (egl-9 family hypoxia-inducible factor 1)
- Emc6 (ER membrane protein complex subunit 6)
- Eme1 (essential meiotic structure-specific endonuclease 1)
- Epas1 (endothelial PAS domain protein 1)
- Epor (erythropoietin receptor)
- Fam163a (family with sequence similarity 163, member A)
- Fam221a (family with sequence similarity 221, member A)
- Fam83g
- Fes (Fes proto-oncogene, tyrosine kinase)
- Fpr3 (formyl peptide receptor 3)
- Gm5127 (predicted gene 5127)
- Gpalpp1 (GPALPP motifs containing 1)
- Gpr183 (G protein-coupled receptor 183)
- Gpx7 (glutathione peroxidase 7)
- Hmcn2 (hemicentin 2)
- Hmgb3 (high mobility group box 3)
- Hmgxb4 (HMG box domain containing 4)
- Iars2 (isoleucine-tRNA synthetase 2, mitochondrial)
- Ifng (interferon gamma)
- Il24 (interleukin 24)
- Irgq (immunity-related GTPase family, Q)
- Itgb5 (integrin beta 5)
- Jak2 (Janus kinase 2)
- Kcne1 (potassium voltage-gated channel, Isk-related subfamily, member 1)
- Kcnj1 (potassium inwardly-rectifying channel, subfamily J, member 1)
- Kcnn4 (potassium intermediate/small conductance calcium-activated channel, subfamily N, member 4)
- Kit (Kit proto-oncogene receptor tyrosine kinase)
- Lcn2 (lipocalin 2)
- Lepr (leptin receptor)
- Lmod3 (leiomodin 3 (fetal))
- Lpcat2 (lysophosphatidylcholine acyltransferase 2)
- Lrrc4b (leucine rich repeat containing 4B)
- Ly6l (lymphocyte antigen 6 family member L)
- Lyplal1 (lysophospholipase-like 1)
- Mapre3 (microtubule-associated protein, RP/EB family, member 3)
- Marchf8 (membrane associated ring-CH-type finger 8)
- Mb (myoglobin)
- Mettl5 (methyltransferase 5, N6-adenosine)
- Mybbp1a (MYB binding protein (P160) 1a)
- Myh1 (myosin, heavy polypeptide 1, skeletal muscle, adult)
- Nfe2l2 (nuclear factor, erythroid derived 2, like 2)
- Npr3 (natriuretic peptide receptor 3)
- Nr3c2 (nuclear receptor subfamily 3, group C, member 2)
- Pdpr (pyruvate dehydrogenase phosphatase regulatory subunit)
- Phkg2 (phosphorylase kinase, gamma 2 (testis))
- Pi4ka (phosphatidylinositol 4-kinase alpha)
- Pik3c2a (phosphatidylinositol-4-phosphate 3-kinase catalytic subunit type 2 alpha)
- Pm20d1 (peptidase M20 domain containing 1)
- Rad1 (RAD1 checkpoint DNA exonuclease)
- Rad18 (RAD18 E3 ubiquitin protein ligase)
- Rd3 (retinal degeneration 3)
- Rnf43 (ring finger protein 43)
- Rxfp2 (relaxin/insulin-like family peptide receptor 2)
- Slc12a1 (solute carrier family 12, member 1)
- Slc40a1 (solute carrier family 40 (iron-regulated transporter), member 1)
- Snx5 (sorting nexin 5)
- Sspn (sarcospan)
- Stau2 (staufen double-stranded RNA binding protein 2)
- Stk39 (serine/threonine kinase 39)
- Svep1 (sushi, von Willebrand factor type A, EGF and pentraxin domain containing 1)
- Sytl1 (synaptotagmin-like 1)
- Tafa4 (TAFA chemokine like family member 4)
- Tbc1d4 (TBC1 domain family, member 4)
- Thra (thyroid hormone receptor alpha)
- Tm2d1 (TM2 domain containing 1)
- Tmcc2 (transmembrane and coiled-coil domains 2)
- Tmem72 (transmembrane protein 72)
- Tmpo (thymopoietin)
- Tnfsf18 (tumor necrosis factor (ligand) superfamily, member 18)
- Tppp (tubulin polymerization promoting protein)
- Trpc2 (transient receptor potential cation channel, subfamily C, member 2)
- Tstd1 (thiosulfate sulfurtransferase (rhodanese)-like domain containing 1)
- Ttc39c (tetratricopeptide repeat domain 39C)
- U2surp (U2 snRNP-associated SURP domain containing)
- Ube3a (ubiquitin protein ligase E3A)
- Ubl7 (ubiquitin-like 7 (bone marrow stromal cell-derived))
- Ucp1 (uncoupling protein 1 (mitochondrial, proton carrier))
- Vhl (von Hippel-Lindau tumor suppressor)
- Wdr53 (WD repeat domain 53)
- Ydjc (YdjC homolog (bacterial))
- Zfand2b (zinc finger, AN1 type domain 2B)
- Zfp760 (zinc finger protein 760)

Exact source: MP:0002608
